# Occipital Myelomeningocele

Organism: Homo sapiens
Source: Harmonizome dataset DisGeNET Gene-Disease Associations
Set type: disease
Association: gene-disease associations curated from genetic association studies
Measurement: genetic association by data aggregation from genome-wide association and other genetic association studies

Genes (9):
UFD1, HIRA, ARVCF, SEC24C, GP1BB, RREB1, COMT, JMJD1C, TBX1

Link: https://www.disgenet.org/browser/0/1/0/C4024912
